intracellular membrane-bounded organelle
Candidozyma auris, Gene Ontology annotations

Organized structure of distinctive morphology and function, bounded by a single or double lipid bilayer membrane and occurring within the cell. Includes the nucleus, mitochondria, plastids, vacuoles, and vesicles. Excludes the plasma membrane.

Identifier: GO:0043231
Synonyms: intracellular membrane-enclosed organelle
Parent terms: is a membrane-bounded organelle; is a intracellular organelle
Child terms with annotated genes: nucleus (584); mitochondrion (106); vacuole (38); endoplasmic reticulum (69); Golgi apparatus (42); cis-Golgi network (6); microbody (17); intracellular vesicle (29)
Aspect: cellular component
Further genes annotated only to more specific terms: 852
Evidence codes: IEA electronic annotation

Genes annotated directly (2):
- B9J08_003785: located in, IEA
- CJI97_003857: located in, IEA
